Organism: Homo sapiens
Source: miEAA, miRTarBase mature

microRNAs (1):
- hsa-miR-335-5p

microRNA set: PTPRH
